Organism: Saccharomyces cerevisiae S288C
Source: Saccharomyces Genome Database phenotype annotations

Genes whose perturbation gives this phenotype (2):
- GAP1 (amino acid permease GAP1): null, classical genetics, reduction in cysteine uptake PMID:38127619
- YCT1 (Yct1p): null, classical genetics, reduction in cysteine uptake PMID:38127619

Phenotype: nutrient uptake: decreased (L-cysteine)
Parent terms: is a nutrient uptake: decreased
